Organism: Homo sapiens
Source: Harmonizome dataset DisGeNET Gene-Phenotype Associations
Set type: phenotype
Association: gene-phenotype associations curated from genetic association studies
Measurement: genetic association by data aggregation from genome-wide association and other genetic association studies

Genes (14):
CDT1 DYNC2H1 DYNC2I1 DYNC2I2 DYNLT2B IFT172 IFT81 INPPL1 INTU NEK1 ORC1 SCARF2 SKI SLC35D1

Gene set: Hooked Clavicle
Link: https://www.disgenet.org/browser/0/1/0/C0426805
